ABalpppp
Caenorhabditis elegans, WormBase anatomy annotations

embryonic cell

Identifier: WBbt:0006089
Parent terms: is a embryonic cell

Genes expressed here (5):
- elt-6 (Transcription factor elt-6): WBPaper00040986; WBPaper00004833
- egl-18 (Putative transcription factor egl-18): WBPaper00004833
- hlh-2 (Helix-loop-helix protein hlh-2): WBPaper00002826
- hcp-3 (Histone H3-like centromeric protein hcp-3): uncertain, WBPaper00005281
- pes-1 (Forkhead box protein pes-1): WBPaper00040986; WBPaper00001926

Genes expressed here: WBPaper00040986 (27):
aptf-4, attf-2, B0310.2, ceh-21, ceh-43, dpl-1, egl-27, eor-1, F16B12.6, glp-1, hlh-3, isw-1, lin-13, lsy-27, madf-10, mep-1, mml-1, myrf-2, nfyb-1, sdc-2, sea-1, skr-8, swsn-7, tbx-11, tlp-1,
unc-130, ZK185.1
